regulation of Rho protein signal transduction (GO:0035023)
Caenorhabditis elegans, WormEnrichr library GO Biological Process AutoRIF

Set type: genes linked to the term through PubMed papers that mention both

Genes (50):
snt-1, rab-5, daf-16, lin-17, dop-1, pop-1, unc-73, mel-11, unc-11, dop-3, gar-3, pry-1, rin-1, F46C5.9, grk-2, exc-6, bar-1, B0280.11, unc-77, let-60, rab-3, gsk-3, rho-1, lin-18, cyk-4,
mlc-4, wrm-1, let-502, lin-45, nmy-2, gsa-1, ndk-1, vang-1, mig-5, cyk-1, chw-1, unc-13, dat-1, lin-44, cdc-42, toca-2, nca-2, inft-2, tbc-2, ced-10, unc-31, exc-5, egl-10, wsp-1, cam-1
